BCL-2 complex
Rattus norvegicus, Gene Ontology annotations

A homodimeric protein complex consisting of BCL-2, a member of the Bcl-2 family of anti- and proapoptotic regulators.

Identifier: GO:0097148
Parent terms: is a Bcl-2 family protein complex
Aspect: cellular component
Evidence codes: ISO sequence orthology

Genes annotated directly (1):
- Bcl2 (BCL2, apoptosis regulator): part of, ISO
